# TBP (TATA-box binding protein)

Organism: Homo sapiens
Source: ChEA3 tissue library, innate immunity
Content: genes co-expressed with the factor in samples of this tissue

Co-expressed genes (300):
SEH1L, BEND3, NGDN, RBM48, UBE2N, NUP35, COIL, EXOSC8, CCDC163, PAM16, SPATA1, AC141586.5, MRPS22, GPATCH1, SCAF4, SF3B4, BMP3, SHLD2P3, RIOK1, UBIAD1, CHRAC1, NELFA, CNOT9, DPF2, CACNB2,
HNRNPF, RPP21, RNPS1, RAD23A, ABCF2, ANKRD49, AIMP2, CCDC59, TBCCD1, MED27, NOSTRIN, FBXL12, SNRNP40, JAGN1, DDX55, CD3D, NLE1, RABIF, TMEM209, RBM4, ZNF557, SEC22A, DBF4B, AC068522.4, RP3-461F17.3,
MRPL49, TAF9, PPIAP33, MRPL50, PHF5A, FLAD1, RP11-259G18.3, INTS14, MRPL39, LA16C-431H6.6, AGAP6, CALM2P2, RPS15AP1, ZNF230, PER2, RP11-451F14.1, GNL2, LSM12, HSP90AB7P, RNF24, TGS1, POLR2J4, NVL, MRPS10, NOP2,
THAP6, VCF2, ZNF567, AC009245.3, RPL18A, POC1B-GALNT4, PSMD11, PRIM1, EWSR1, MRPS18A, SUV39H1, RPL7P7, SMPD4, CBLL1, TIMM23, PORCN, OR8S1, RPS3, NOP58, P2RY2, ATXN7L2, TRAC, HUS1, RACK1, KTI12,
ACD, ZNF239, PPRC1, CHTOP, MAPK1IP1L, RPS4XP2, CEP20, POLR1H, ZNF280C, NOB1, MUTYH, NPPA, TIMM17B, CHRM5, DNAJC8, DDX18P1, MEIG1, TTC39C, PPP6C, RPL23A, AC233755.1, SACK1E, TYW5, UXT, TMEM177,
MTERF1, ING3, TSR2, C1orf174, TRMT10B, ZSCAN25, MAGOH, TMEM69, TBX6, AC009065.1, ILF2, CIBAR2, CA5BP1, CDCA7, RP11-1134I14.2, RP11-305M3.2, SFSWAP, TPM3P9, RPL12P44, MRPL22, USP39, PRSS53, ADM5, SUMO2P8, CD3G,
BLOC1S3, PMS2P10, GS1-124K5.12, USP36, ABCA11P, ATF7, FAM86B3P, HNRNPA1P76, C19orf48P, RAMACL, CENPL, AC004057.1, PRR4, DCTN6, ZNF233, EIF2A, LYAR, MED20, YBX1P4, NIFK, NME1, STMN1P1, ZNF672, MAGOHB, ALOX12P1,
PSMB2, INPP5B, SLC35F2, RP11-277I20.3, NPM1P11, UBE2I, TACR2, DXO, AC243756.1, RP11-74C1.2, DHX35, MRPL45, RP11-29O13.1, KCNAB3, ISL2, AC067945.3, HELLS, RP11-384K6.6, RBM28, RP11-274B21.2, ESCO2, NAA15, INKA1, MRPS18B, DNAJC2,
CD27, CYP4A22, MIS18A, FNDC9, ISG20L2, CYP3A43, PHF7, CPSF7, TMEM39A, DIMT1, UTP14A, POLD2, PTRH2, AP005901.1, MCTP2, LYPD8, LYRM4, UTP4, PSMA1, ZNF576, KCNC2, MED17, ALG13, POLR3F, RAD17P2,
CTD-2116N17.1, BRD4, CHURC1-FNTB, H2AZP1, RP11-100G15.12, MRPL36, EEF1DP4, BEST4, HAUS5, KMT2B, CMC2, AC013399.3, DTX2P1, CNOT3, SLC25A44, NOLC1, NPIPB5, C1QTNF9, AIMP1, SERTAD4BP, ZNF692, AK4P2, ABT1, HGS, DTD2,
DOT1L, PA2G4, CEBPZ, SERBP1P3, GEMIN2, NAT10, OPN1SW, HNRNPCP7, KATNBL1P3, UBAP2, RP11-277I20.2, ACAP1, PTTG1P1, LSM8, RP11-347C12.1, RP1-228H13.1, TEX13C, THAP5, RPSAP8, PRSS29P, MIOX, RP11-91P24.3, RPRD1B, ZNF749, OR7A19P,
ALB, FCF1P1, AK6, RP11-117N2.2, RBM7, PUS3, SETDB1, HAX1, PCDHGA3, RP11-288C17.1, BMS1P1, RP11-301G19.2, RP11-144C15.1, RP11-373N22.4, AC011431.1, RP11-823P9.3, SSX2, ZNF560, RP11-325L12.5, BNIP3P8, POLA2, CNGB1, RP11-343C2.7, RP4-809F18.1, RP5-1041C10.3
